# Hand clenching

Organism: Homo sapiens
Source: Human Phenotype Ontology gene annotations

An abnormal hand posture in which the hands are clenched to fists. All digits held completely flexed at the metacarpophalangeal and interphalangeal joints. In prenatal sonography of the fetal clenched hand, the index finger overlaps a clenched fist formed by the other digits. The proximal interphalangeal articulation of the index finger is flexed and ulnarly deviated, and the thumb is adducted.

Genes with this phenotype in their diseases (36):
- ASXL3 (ASXL transcriptional regulator 3): Bainbridge-Ropers syndrome (OMIM:615485, 2/4)
- ATP6V1E1 (ATPase H+ transporting V1 subunit E1): autosomal recessive cutis laxa type 2C (OMIM:617402)
- BCOR (BCL6 corepressor): microphthalmia, syndromic 2 (OMIM:300166, occasional)
- BICD2 (BICD cargo adaptor 2): spinal muscular atrophy, lower extremity-predominant, 2b, prenatal onset, autosomal dominant (OMIM:618291, 1/2)
- BLTP1 (bridge-like lipid transfer protein family member 1): Alkuraya-Kucinskas syndrome (OMIM:617822)
- CDK5 (cyclin dependent kinase 5): lissencephaly 7 with cerebellar hypoplasia (OMIM:616342, 10/10)
- CNTNAP1 (contactin associated protein 1): congenital hypomyelinating neuropathy 3 (OMIM:618186)
- COG8 (component of oligomeric golgi complex 8): COG8-congenital disorder of glycosylation (OMIM:611182, 1/4)
- DST (dystonin): lethal congenital contracture syndrome 12 (OMIM:621511, 2/2); congenital myopathy 29 (OMIM:621510, 1/13); hereditary sensory and autonomic neuropathy type 6 (OMIM:614653, 1/3)
- FLNB (filamin B): Atelosteogenesis type III (ORPHA:56305, occasional)
- GALC (galactosylceramidase): Infantile Krabbe disease (ORPHA:206436, frequent)
- GLE1 (GLE1 RNA export mediator): lethal arthrogryposis-anterior horn cell disease syndrome (OMIM:611890)
- GNB1 (G protein subunit beta 1): intellectual developmental disorder, autosomal dominant 42 (OMIM:616973, 1/13)
- GRIK2 (glutamate ionotropic receptor kainate type subunit 2): neurodevelopmental disorder with impaired language and ataxia and with or without seizures (OMIM:619580, 1/11)
- GTPBP2 (GTP binding protein 2): Jaberi-Elahi syndrome (OMIM:617988, 1/1)
- HNRNPH1 (heterogeneous nuclear ribonucleoprotein H1): neurodevelopmental disorder with craniofacial dysmorphism and skeletal defects (OMIM:620083, 1/7)
- KCNA1 (potassium voltage-gated channel subfamily A member 1): Episodic ataxia type 1 (ORPHA:37612, occasional)
- KIDINS220 (kinase D interacting substrate 220): ventriculomegaly and arthrogryposis (OMIM:619501, 2/3)
- L1CAM (L1 cell adhesion molecule): MASA syndrome (ORPHA:2466, very frequent)
- MAPT (microtubule associated protein tau): Progressive supranuclear palsy-corticobasal syndrome (ORPHA:240103, frequent)
- MOGS (mannosyl-oligosaccharide glucosidase): MOGS-congenital disorder of glycosylation (OMIM:606056, 11/11)
- MYOD1 (myogenic differentiation 1): myopathy, congenital, with diaphragmatic defects, respiratory insufficiency, and dysmorphic facies (OMIM:618975, 1/3)
- NEB (nebulin): nemaline myopathy 2 (OMIM:256030)
- NR4A2 (nuclear receptor subfamily 4 group A member 2): Developmental delay-language impairment-dopa responsive dystonia-parkinsonism syndrome due to 2q24 microdeletion (ORPHA:1617, very frequent)
- PSAP (prosaposin): Infantile Krabbe disease (ORPHA:206436, frequent)
- SCYL2 (SCY1 like pseudokinase 2): arthrogryposis multiplex congenita 4, neurogenic, with agenesis of the corpus callosum (OMIM:618766, 6/6)
- SLC6A9 (solute carrier family 6 member 9): atypical glycine encephalopathy (OMIM:617301)
- SMG9 (SMG9 nonsense mediated mRNA decay factor): heart and brain malformation syndrome (OMIM:616920, 11/12)
- SNAPIN (SNAP associated protein): neurodevelopmental disorder with structural brain abnormalities and craniofacial abnormalities (OMIM:621393, 1/3)
- SYNE1 (spectrin repeat containing nuclear envelope protein 1): Autosomal recessive myogenic arthrogryposis multiplex congenita (ORPHA:319332, occasional)
- TBR1 (T-box brain transcription factor 1): Developmental delay-language impairment-dopa responsive dystonia-parkinsonism syndrome due to 2q24 microdeletion (ORPHA:1617, very frequent)
- THOC2 (THO complex subunit 2): arthrogryposis multiplex congenita-7, X-linked (OMIM:301127, 3/3)
- TOR1A (torsin family 1 member A): arthrogryposis multiplex congenita 5 (OMIM:618947, 4/4)
- TPM2 (tropomyosin 2): arthrogryposis, distal, type 1A (OMIM:108120)
- WDR73 (WD repeat domain 73): Galloway-Mowat syndrome 1 (OMIM:251300)
- WWOX (WW domain containing oxidoreductase): developmental and epileptic encephalopathy, 28 (OMIM:616211, 1/1)

Identifier: HP:0001188
Synonyms: Clenched hand; Clenched hands; Fisted hand; Fisting; Hands fisted; Hands tightly fisted
Parent terms: is a Abnormal hand morphology
